Organism: Homo sapiens
Source: CellMarker 2.0
Tissue: Bone marrow
Condition: Colorectal Cancer

Marker genes (2):
- CD7 (CD7 molecule): experiment (PMID 35422106)
- CD8A (CD8 subunit alpha): reported as CD8; experiment (PMID 35422106)

Cell type: T cell, Bone marrow, Colorectal Cancer
Cell Ontology: CL:0000084
Papers: Membrane marker selection for segmenting single cell spatial proteomics data. Nature communications 2022 (PMID 35422106)
